Organism: Homo sapiens
Source: Enrichr library Rummagene kinases
Set type: gene sets mined from supplementary tables of open-access papers
Resource: https://rummagene.com/

Genes (605):
ACE2, ACP5, ACVR1B, ACVRL1, ADAM12, ADAMTS1, ADAMTS13, ADAMTS15, ADGRG5, ADSL, AGRP, AGT, AIF1, AK1, AKR7A2, AKR7A3, AKR7L, ALCAM, AMH, AMIGO2, ANGPT1, ANGPT4, ANGPTL3, ANXA6, APOA1,
APOE, APOL1, APOL2, APOM, ARID3A, ASAH2, B2M, BCL2, BCL2L2, BCL6, BDNF, BGLAP, BIRC7, BMP1, BMP10, BMP6, BMP7, BMPER, BMPR1A, BMX, BRF1, BSG, BST1, BTK, C1R,
C3, C5, C8A, CA13, CA4, CADM1, CALR, CAMK2B, CAMKK1, CASP2, CCL15, CCL18, CCL2, CCL20, CCL23, CCL24, CCL26, CCL3, CCL3L1, CCL3L3, CCN4, CCNB1, CD109, CD200R1, CD200R1L,
CD207, CD209, CD22, CD226, CD244, CD274, CD33, CD36, CD4, CD40LG, CD47, CD55, CD63, CD70, CD86, CD93, CDC42BPB, CDH1, CDH12, CDH2, CDH3, CDH5, CDK8, CDON, CEBPB,
CFD, CFP, CHEK1, CHIT1, CHKB, CHL1, CHST15, CHST2, CHST5, CHST6, CLEC7A, CLIC1, CMA1, CNTFR, CNTN4, COL23A1, COMMD7, CPB2, CPE, CPNE1, CRELD1, CRISP3, CRLF2, CSK, CSNK2A1,
CSNK2A3, CST3, CTLA4, CTSB, CTSE, CTSF, CTSZ, CX3CL1, CXCL5, CXCL6, DBNL, DCTN2, DCTPP1, DDR1, DHH, DIABLO, DKKL1, DNAJB1, DNAJC19, DPT, DUSP3, DYNLL1, ECE1, EDA, EDAR,
EEF1B2, EFEMP1, EFNA2, EFNB1, EFNB3, EGFR, EIF4A3, EIF4EBP2, ELANE, ENG, ENO2, ENPP7, ENTPD3, EPB41, EPHA2, EPHB2, EPHB4, EPO, EPS15L1, ERBB2, ERBB3, ESAM, ESM1, ESR1, ETHE1,
F10, F5, FAM107B, FAP, FAS, FCGR1A, FCGR1BP, FCGR2A, FCGR3A, FCGR3B, FGF1, FGF10, FGF12, FGF18, FGF20, FGF4, FGF5, FGF6, FGF8, FGF9, FGFR3, FGG, FGR, FLRT1, FLRT2,
FLRT3, FLT4, FRZB, FST, FSTL1, FYN, GAS1, GDF5, GDF9, GDNF, GFAP, GFRA2, GFRA3, GHR, GPC2, GPI, GPNMB, GREM1, GRN, GZMB, GZMH, H1-2, H2AC25, H2AZ1, HAMP,
HAT1, HBA1, HBA2, HDAC8, HEMK2, HGFAC, HK2, HMGB1, HMGCR, HMGN1, HMOX2, HNRNPA2B1, HNRNPAB, HP, HPGD, HPR, HRG, HS6ST1, HSPA1A, HTRA2, ICAM1, ICAM2, ICAM5, ICOS, ICOSLG,
IDS, IFNA1, IFNA10, IFNA13, IFNA14, IFNA16, IFNA17, IFNA2, IFNA21, IFNA4, IFNA5, IFNA6, IFNA7, IFNA8, IFNAR1, IFNG, IFNGR1, IFNL1, IFNL2, IFNL3, IGF1, IGF1R, IGF2R, IGFBP5, IGFBP6,
IL11, IL12RB1, IL12RB2, IL13, IL13RA1, IL15RA, IL17D, IL17RA, IL17RB, IL18BP, IL18R1, IL19, IL1R1, IL1R2, IL1RAP, IL1RAPL2, IL2, IL22RA1, IL22RA2, IL23A, IL24, IL27RA, IL33R, IL4, IL5RA,
IL6R, IL6ST, IL7R, IMPDH2, INHBA, INSR, ISLR2, ITGAV, ITIH4, JAG2, JAML, KAT6A, KDR, KIF23, KIR2DL1, KIR2DL2, KIR2DL3, KIR2DL4, KIR2DL5A, KIR2DL5B, KIR2DP1, KIR2DS1, KIR2DS2, KIR2DS3, KIR2DS4,
KIR2DS5, KIR3DL1, KIR3DL2, KIR3DL3, KIR3DP1, KIR3DS1, KLK1, KLK12, KLK14, KLK4, KLKB1, KLRC4-KLRK1, KLRK1, KNG1, KREMEN2, L1CAM, LCK, LCMT1, LEPR, LGALS2, LGALS4, LGALS8, LGMN, LIFR, LILRA1,
LILRA2, LILRA3, LILRA4, LILRA6, LILRB1, LILRB2, LILRB5, LMAN2, LMNB1, LRIG3, LRPAP1, LSAMP, LTA, LTBR, LY86, LY9, LYVE1, MAP2K4, MAP3K7, MAPK11, MAPK9, MAPKAPK3, MAPKAPK5, MAPT, MASP1,
MATK, MATN3, MBD4, MDM2, MEPE, MET, METAP1, MFGE8, MFRP, MIF, MMP14, MMP16, MRC1, MRC2, MSN, MST1R, MUC1, NAMPT, NAPA, NCAM1, NEGR1, NGF, NLGN4X, NLGN4Y, NME1,
NOG, NOTCH1, NOTCH2, NPPA, NPPB, NR1D1, NR3C1, NRCAM, NRXN1, NTF3, NTF4, NTN4, NTRK2, NTRK3, NXPH1, OAS1, OPCML, PA2G4, PAK5, PARK7, PCSK7, PDCD1LG2, PDE11A, PDE2A, PDE7A,
PDGFRA, PDGFRB, PDIA3, PDK1, PDPK1, PDPK2P, PEBP1, PECAM1, PES1, PGAM1, PGAM4, PGD, PGM1, PIANP, PIM1, PKM, PLA2G10, PLA2G2E, PLA2G5, PLA2G7, PLAT, PLAUR, PLCG1, PLG, PLK1,
PLXNB2, PON1, POSTN, PPBP, PPIA, PPID, PPP3R1, PRDX1, PRDX6, PRKCQ, PRKCZ, PRLR, PROC, PROK1, PROS1, PSMA1, PSMA2, PSMA6, PSMD7, PSME1, PSME3, PSPN, PTGS2, PTHLH, PTPN1,
PTPN2, PTPN6, RAC1, RAC3, RAD51, RAN, RARRES2, RB1, RBM39, REG4, RELT, ROBO2, ROBO3, ROR1, RPS27A, RPS3, RPS3A, RPS7, RSPO2, RSPO4, RTN4R, S100A6, SBDS, SCARB2, SCARF2,
SECTM1, SELE, SEMA6A, SERPINA1, SERPINA10, SERPINA3, SERPINA6, SERPINE2, SERPINF2, SERPING1, SEZ6L2, SFN, SFTPD, SHH, SIGLEC6, SKP1, SLAMF7, SLC25A18, SLITRK1, SLITRK5, SLPI, SMOC1, SMPDL3A, SNRPF, SOD1,
SOD2, SPINT1, SPOCK2, SSRP1, SST, STAT1, STIP1, STUB1, STX1A, SUMO3, TAGLN2, TBK1, TBP, TEC, TEK, TF, TFPI, TG, TGFB1, TGFB2, TGFBI, TGFBR3, THBS1, THBS4, THPO,
TIE1, TIMP1, TIMP2, TLR2, TLR4, TMPRSS15, TNFAIP6, TNFRSF10A, TNFRSF10B, TNFRSF10C, TNFRSF10D, TNFRSF11B, TNFRSF13B, TNFRSF17, TNFRSF18, TNFRSF1A, TNFRSF21, TNFRSF4, TNFRSF8, TNFSF11, TNFSF13B, TNFSF15, TNFSF4, TNNI2, TOP1,
TP53, TPM4, TPO, TPT1, TPT1P8, TSLP, TYK2, TYRO3, UBE2I, UBE2L3, UBE2L5, UBE2N, UBE2NL, UCHL1, ULBP1, ULBP2, ULBP3, UNC5D, VAV1, VEGFA, VEGFC, VIP, VSIR, WFIKKN2, XCL1,
XCL2, XPNPEP1, YWHAB, YWHAE, YWHAQ

Gene set: PMC9514137-as9-3-e167-s004.xlsx-MT Dysregulated-ABL1 ABL1
Study: PMC9514137
